Organism: Rattus norvegicus
Source: miEAA, miRWalk GO mature

microRNAs (2):
- rno-miR-25-3p
- rno-miR-92b-3p

microRNA set: GO0071944 cell periphery
